Organism: Danio rerio
Source: Gene Ontology annotations
Aspect: biological process
Evidence codes: IMP mutant phenotype

Genes annotated directly (2):
- gan (gigaxonin): acts upstream of or within, IMP PMID:31503551
- cfap20 (cilia and flagella associated protein 20): involved in, IMP PMID:24574454

GO term: regulation of somitogenesis
Any process that modulates the frequency, rate or extent of somitogenesis.
Identifier: GO:0014807
Parent terms: is a regulation of anatomical structure morphogenesis; is a regulation of multicellular organismal process
Regulates: regulates somitogenesis
